# tRNA splicing

Organism: Saccharomyces cerevisiae
Source: YeastCyc, ConsensusPathDB

Genes (8):
- CPD1 (2',3'-cyclic-nucleotide 3'-phosphodiesterase)
- POA1 (ADP-ribose 1''-phosphate phosphatase)
- SEN1 (DNA/RNA helicase SEN1)
- SEN15 (Sen15p)
- SEN2 (tRNA splicing endonuclease subunit SEN2)
- SEN34 (tRNA splicing endonuclease subunit SEN34)
- SEN54 (tRNA splicing endonuclease subunit SEN54)
- TPT1 (tRNA 2'-phosphotransferase)
